POC1B
Homo sapiens, Enrichr library BioPlex 2017

Set type: proteins that physically interact with the named protein or belong to its complex
Resource: http://bioplex.hms.harvard.edu/

Genes (21):
PIP4K2C, CCT3, NUDC, HSBP1, TACC1, BLOC1S4, EXOC7, FBXO28, SIL1, CORO1A, POC1A, WASHC3, WDR47, NELL2, POC1B-GALNT4, COG6, SARM1, CCT2, ZNF598, CCT4, TPM2
